# adenyl-nucleotide exchange factor activity

Organism: Dictyostelium discoideum
Source: Gene Ontology annotations
Aspect: molecular function
Evidence codes: IBA biological aspect of ancestor; IEA electronic annotation; ISS sequence or structural similarity

Binds to and stimulates the hydrolysis and exchange of adenyl nucleotides by other proteins.

Genes annotated directly (1):
- grpE (molecular chaperone): enables, IEA; ISS; IBA

Genes annotated directly: enables, IBA (4):
DDB_G0284643 hspH DDB_G0273813 DDB_G0273093

Identifier: GO:0000774
Parent terms: is a ATPase regulator activity
